intracellular monoatomic anion homeostasis
Mus musculus, Gene Ontology annotations

A homeostatic process involved in the maintenance of a steady state level of monoatomic anions within a cell. Monatomic anions (also called simple anions) are anions consisting of exactly one atom.

Identifier: GO:0030002
Synonyms: cellular monoatomic anion homeostasis
Parent terms: is a intracellular monoatomic ion homeostasis; is a monoatomic anion homeostasis
Child terms with annotated genes: intracellular chloride ion homeostasis (15)
Aspect: biological process
Evidence codes: TAS traceable author statement

Genes annotated directly (1):
- Stc1 (stanniocalcin 1): acts upstream of or within, TAS PMID:11691643

Further genes annotated to more specific terms (15):
Stk39 Ckb Kcnq1 Abcc2 Wnk4 Cacna1a Fasl Umod Bsnd Slc12a5 Tbxas1 Kcne3 Slc12a2 Spp1 Ptk2
